# NCI-H520

Organism: Homo sapiens
Source: Enrichr library DepMap CRISPR GeneDependency CellLines 2023
Set type: genes whose CRISPR knockout reduces the fitness of a cancer cell line
Resource: https://depmap.org/

Genes (368):
VPS36, ILK, ZNF143, OR5L2, PSPC1, OR4N2, KDM8, DRAP1, MRPS28, ZC3H3, APH1A, WDR59, SPRR1B, KATNB1, IMPDH2, ATP23, CSDE1, OR4K1, CCDC12, TNNT2, LCE1F, ADAT3, TRNAU1AP, RRAGA, CRYGD,
TUBG2, STAMBP, PTAR1, ACACA, LST1, QRSL1, GGTLC1, ATP5PO, UBAP2L, GAGE12H, GOLGA6L6, TIPRL, HNRNPA1L2, STEEP1, TCERG1, DLST, ENO1, COX6C, CHTOP, RRN3, PFAS, FIS1, RPL36A, RNASEK, BRPF1,
TMSB10, SCNM1, BRMS1, YWHAZ, POC1A, ITGAV, ARHGEF5, RCC1L, RPL13A, KRT8, PTK2, CPOX, NCKAP1, F11R, PYM1, UQCC3, TYRO3, BAP1, MYO1H, VCL, EDC4, ZFC3H1, FGFR1, GGT1, MRPL50,
RPL21, GOLGA8M, EPC2, ARMC10, CALCB, BBLN, METTL15, THAP5, SUMO2, SLC3A2, OR7C2, LRRC37A2, SETD5, GOLGA8N, LLPH, EEF1A1, EPOP, MLX, TFAP4, SMARCA4, GABPB2, SLC25A5, ICE2, LAMTOR4, CXXC1,
CTAGE9, SNRPA, NDUFA6, C1QTNF9B, SLC2A1, STARD7, DVL1, UFL1, AKT2, ATP5MC1, C9orf78, OR51I2, CBFB, OR10A4, FOXM1, PRDM10, CEND1, NDUFA2, CYSRT1, UBE2Z, TNFRSF8, INTS4, TMEM230, FKBP1A, FAM50A,
FAR2, NWD1, MYB, WWTR1, GOLGA8R, RAB10, CAMSAP2, SSBP3, UBA6, SLC4A5, LARP1, LCE2C, FBLIM1, SMS, DYNLT4, RICTOR, RPL7L1, UFC1, USE1, MYBL2, NDUFA13, PRUNE1, ZNF236, TACC3, TDG,
HK2, RCOR1, USP1, BRD7, WDR36, RSRC2, VPS54, NFRKB, DHX35, NUP58, RAB7A, VEZF1, MRPS26, IST1, INTS13, LSM14A, PGP, INTS15, GRAP, CPAMD8, ZNF622, SOWAHC, EIF1AY, COASY, FCGR1A,
C10orf95, MAFG, FAAP20, HIGD2A, PPP4R3A, NFE2L3, TMT1A, EIF3K, NUDT17, SEPTIN14, GGNBP2, NDUFB1, PHF20, ORMDL2, AURKAIP1, PIK3CB, MAF, ABHD17A, OR4D9, CIT, RPSA, PGLS, AP2B1, SREBF1, TIMM8A,
RAB6A, SDHB, PRRC2A, PRDX2, RPL6, MRPL58, WDR26, DDX39A, BTAF1, FASN, NXT1, PEX6, SINHCAF, RPL35A, ZNF217, NDUFB4, TADA3, CYB5B, ZNF593, SMARCD1, OR4A5, EXOC8, SHLD2, OR10C1, SOX2,
FAF2, GLMN, MBTPS2, NAA38, SMG1, PDCD6IP, MRPS35, OR10H1, OR7G2, CRK, ITGB5, RPS2, RHOA, UBE4B, ARF6, PRPF39, RELA, DOCK5, KRAS, MAPKAP1, CASZ1, FBXO42, TPRKB, ZNF687, UQCRQ,
CTNNB1, ATP5MG, PRADC1, CBX1, SETDB1, MRPL12, CNOT9, NDUFA8, ZBTB12, COQ5, COX6B1, SCAF4, OR8I2, RABIF, FRG2C, MT2A, SMYD5, KRTAP21-1, MEN1, TIMMDC1, SNRPD3, CHTF8, CACYBP, CDC25A, CYC1,
TSC22D2, FAM168A, NUDT16L1, KLF5, SLC25A51, WDR70, SEPTIN2, CADM4, GMNN, ANKRD11, OST4, ELAVL1, CDK5RAP3, HEXIM1, SUCLA2, PI4KB, BIRC6, GLRX5, SLC25A38, CCND3, PPY, DPCD, IFITM2, IDH3A, MZT2A,
GNG5, CCDC6, RPL15, RASA4, ZBTB39, EIF4H, MRPL19, SIVA1, MRGPRX3, OR1E2, SAMD4B, ACSL3, PRR7, UAP1, BCS1L, HNRNPR, ADSS2, AARS2, COX4I1, MCMBP, OR1D5, ARPC2, H3C11, CDK6, NDUFS2,
CWC25, TKT, NME2, CD276, TMEM41B, INTS14, NPM1, H3-3B, RPS10, MAP1LC3B, CA5A, TCF7L2, MIOS, CDH1, ATIC, NISCH, OR7G3, C16orf86, STRIP1, UBA5, BAMBI, MRPL24, TCF7, HEMK2, COQ2,
CLK2, GART, METTL17, MYO9B, PTP4A1, GRK2, GET4, RPL23A, XRCC2, PTMS, NDUFB8, KIF14, NDUFS1, MIX23, CCNC, GFM1, NAA35, SMIM3
